Organism: Caenorhabditis elegans
Source: WormEnrichr library Phenotypes WormBase 2018
Set type: genes associated with a phenotype

Genes (12):
trpa-1, ctl-2, phb-2, mir-124, mev-1, C29E6.8, phb-1, ctl-1, clk-1, atp-3, ctl-3, hif-1

Gene set: increased levels of reactive oxygen species WBPhenotype:0002238
